# hyperekplexia 2

Organism: Rattus norvegicus
Source: Alliance of Genome Resources disease annotations
Evidence codes: IEA electronic annotation

A hyperekplexia that has material basis in compound heterozygous or homozygous mutation in the GLRB gene on chromosome 4q32.

Associated genes (1):
- Glrb (glycine receptor, beta): implicated via orthology, IEA based on GLRB (Hsa), Glrb (Mmu)

Identifier: DOID:0060697
Synonyms: GLRB-RELATED CONDITION; HKPX2
Parent terms: is a autosomal recessive disease; is a hyperekplexia
